Organism: Homo sapiens
Source: GenCC gene-disease validity submissions

Genes (1):
- LCA5 (lebercilin LCA5): definitive (autosomal recessive, ClinGen) PMID:17546029 PMID:18000884

Disease: LCA5-related retinopathy
Identifier: MONDO:0100445
